purine ribonucleotide biosynthetic process
Escherichia coli K-12, Gene Ontology annotations

The chemical reactions and pathways resulting in the formation of a purine ribonucleotide, a compound consisting of ribonucleoside (a purine base linked to a ribose sugar) esterified with a phosphate group at either the 3' or 5'-hydroxyl group of the sugar.

Identifier: GO:0009152
Synonyms: purine ribonucleotide anabolism; purine ribonucleotide biosynthesis; purine ribonucleotide formation; purine ribonucleotide synthesis
Parent terms: is a purine nucleotide biosynthetic process; is a purine ribonucleotide metabolic process; is a ribonucleotide biosynthetic process
Child terms with annotated genes: AMP biosynthetic process (5); cAMP biosynthetic process (1); ADP biosynthetic process (1); GMP biosynthetic process (5); GTP biosynthetic process (2); IMP biosynthetic process (16); ATP biosynthetic process (9); guanosine tetraphosphate biosynthetic process (3); GDP biosynthetic process (1); XMP biosynthetic process (1); purine ribonucleotide salvage (7)
Aspect: biological process
Evidence codes: IEA electronic annotation

Genes annotated directly (2):
- purB (adenylosuccinate lyase): involved in, IEA
- purT (phosphoribosylglycinamide formyltransferase 2): involved in, IEA

Further genes annotated to more specific terms (35):
purC hpt guaB purD atpH purL spoT relA cyaA ndk adk atpE gpt atpD guaC purF gmk atpB purA atpA purU purK purM apt atpC
fliI atpF gsk purN purE guaA purH gpp atpG amn
